Mouse 236 L3 RSP-ACA
Mus musculus, Enrichr library Allen Brain Atlas 10x scRNA 2021

Set type: marker genes of a cell type
Resource: https://portal.brain-map.org/

Up-regulated or higher (555):
1110038F14Rik, 1700047F07Rik, 2310033P09Rik, 2310061I04Rik, 2810001G20Rik, 5730455P16Rik, 9330179D12Rik, A2ml1, A330008L17Rik, A830036E02Rik, Abcd2, AC156026.1, Acbd6, Acd, Acot13, Acsl3, Acsl5, Acvr1b, Acyp1, Acyp2, Adam11, Adam9, Ahsa1, AI314180, Ak1,
Ak6, Akirin1, Akr1b1, Amd2, Amigo1, Anapc13, Angel2, Ankmy2, Ankrd40, Ankrd49, Ap1b1, Ap2a1, Ap3d1, Ap3m2, Ap4s1, Ap5s1, Aph1b, Apoo, Arfgap3, Arhgap20, Arhgef17, Arhgef2, Arl4a, Asb13, Ascl1,
Asic1, Asphd1, Asxl3, Atp5f1c, Atp5mk, Atpaf1, AU019823, Aurkaip1, Avpi1, B2m, B3glct, Bag5, Banf1, Bax, Bcap29, Bcas2, Bckdk, Bcl6, Bdh1, Bnip3, Bola3, Borcs7, Brd9, Brsk2, Bscl2,
Bud31, C1qtnf4, Ca4, Cacna1i, Cbln1os, Ccdc12, Ccdc136, Ccdc28b, Ccdc92, Ccng1, Cd302, Cd99l2, Cdipt, Cdk19, Cdk2ap1, Cds1, Cetn3, Cgrrf1, Chchd1, Chchd7, Chd4, Chd8, Chmp2a, Chmp6, Chordc1,
Ciz1, Ckap5, Clip2, Cnih1, Cnpy2, Cops7a, Coq9, Cox10, Cox11, Cse1l, Csnk2a2, Csnk2b, Cttn, Cuta, CYHR1, Cyp4x1, Dad1, Dazap2, Dcdc2a, Dck, Dctn3, Dctn6, Dctpp1, Dcun1d1, Dcx,
Ddhd1, Ddrgk1, Ddx3y, Ddx42, Decr2, Denr, Dexi, Dgat2, Dgkd, Dgke, Dhps, Dipk1b, Dkkl1, Dlst, Dmac1, Dnajb2, Dnajc19, Dnajc21, Dnajc30, Dnajc8, Dnlz, Dph3, Dpy30, Dusp7, Eef1akmt1,
Efcab14, Eif1ad, Eif2ak3, Eif3c, Eif3j1, Elmo2, Elp5, Emb, Emc4, Emg1, Emx1, Epb41l4aos, Epg5, Ero1b, Esf1, Esrra, Extl3, Fabp3, Fam217b, Fam229b, Fam32a, Fam78b, Fam98b, Fbxl3, Fbxo2,
Fbxo3, Fbxo34, Fcho2, Fermt2, Fkbp3, Fmnl1, Fn3k, Fndc4, Focad, Foxk2, Frmd6, Fuca2, Fuom, Fzr1, G3bp1, Gabrd, Gcc2, Gcnt4, Gemin7, Get3, Gk, Gm10501, Gm10827, Gm15337, Gm15398,
Gm20300, Gm26916, Gm8186, Gpr137c, Gpr26, Gps2, Grm4, Grpel1, Grsf1, Gtf2a2, Hapln4, Hdlbp, Herpud1, Hpf1, Hsd11b1, Hspd1, Ier3ip1, Ik, Incenp, Ipo7, Itgav, Jade1, Jtb, Kat14, Kctd17,
Kdg4, Kifbp, Klf6, Klhl24, Klhl8, Kndc1, Krr1, Krt12, Krtcap2, Lage3, Lamtor3, Lamtor4, Lasp1, Ldhb, Lgi3, Lias, Lin7b, Llph, Lnpk, Lonp2, Lpp, Lrrc49, Lrrc8b, Lrrk2, Lrrtm1,
Lrtm2, Lsm7, Lyrm4, Lysmd2, Lysmd4, Lztfl1, Magee1, Manf, Mark1, Mat2b, Mb21d2, Mblac2, Mdh2, Med8, Mgst3, Mia3, Micos13, Micu1, Mir9-3hg, Mkrn1, Mmel1, Mphosph8, Mpv17l, Mrpl11, Mrpl14,
Mrpl28, Mrpl32, Mrpl33, Mrpl34, Mrpl36, Mrpl42, Mrpl43, Mrpl48, Mrpl55, Mrpl57, Mrpl58, Mrps16, Mrps18a, Mrps21, Mrps34, Mrps5, Mrps7, mt-Atp8, Mtfp1, Mtln, Mtres1, Mxd1, Myo1e, Naa38, Nagk,
Napa, Nbr1, Nckipsd, Ndrg2, Ndufa1, Ndufa11, Ndufa3, Ndufab1, Ndufaf4, Ndufaf8, Ndufb11, Ndufb2, Ndufb6, Ndufb8, Ndufc2, Ndufs3, Ndufs7, Ndufs8, Ndufv2, Net1, Nipal3, Nkiras1, Nr1d1, Nr4a1, Sf1,
Nrbp1, Nrep, Nsrp1, Nudc, Nudcd2, Nudt18, Nxf1, Omg, Or51b4, Orc2, P2rx4, Pacsin2, Papss1, Pard6a, Pcbp1, Pcnt, Pdcd6, Pde6d, Pdhx, Pdik1l, Pdk1, Pef1, Pfkm, Phf6, Pigp,
Pigyl, Pink1, Pip4k2a, Pkib, Plbd2, Plekha6, Plxdc1, Plxnd1, Pmepa1, Pogk, Polr2c, Polr2f, Polr2i, Polr2j, Polr2k, Pou3f2, Ppm1g, Ppp1r11, Ppp1r16b, Ppp1r7, Ppp2r5a, Ppp5c, Pptc7, Praf2, Prcp,
Prpf4b, Prr13, Prxl2a, Prxl2b, Psenen, Psma1, Psma3, Psmb10, Psmc3, Psmd3, Psmd8, Psme3, Pstk, Ptges2, Ptgfrn, Ptpn3, Ptprf, Ptrhd1, Qsox2, Rab5c, Rabac1, Rad21, Ranbp1, Rasl11b, Rbm27,
Rcc2, Reep2, Rexo2, Rgmb, Rhobtb2, Rhobtb3, Rims4, Rnaseh2c, Rnf115, Rnf13, Rnf167, Rnf24, Rpl12, Rpl36al, Rps6kb1, Rraga, Rspo1, Rwdd1, Rxylt1, Sac3d1, Sar1b, Scand1, Scnn1a, Sdhb, Sdhc,
Sdr39u1, Sec11c, Sec61a1, Selenos, Sema7a, Serf1, Sf3b5, Sft2d1, Sfxn3, Sgta, Shf, Shisa5, Shoc2, Siah1a, Slc20a1, Slc22a23, Slc25a37, Slc30a4, Slc35e2, Slc39a13, Slc4a3, Slc61a1, Slirp, Smarce1, Smim12,
Smim26, Smim8, Snapc5, Snrpb2, Snrpd1, Snrpe, Snrpg, Snw1, Snx21, Sod1, Sod2, Spcs1, Sppl2b, Spryd7, Sra1, Srek1ip1, Srp19, Ssb, St8sia5, Stam2, Stip1, Stradb, Strap, Stx6, Suds3,
Sun1, Supt4a, Tax1bp1, Tbc1d30, Tceal3, Tceal5, Tdg, Tex264, Thap11, Tigd2, Timm10, Timm17a, Timm44, Tipin, Tlcd2, Tln1, Tlnrd1, Tm2d2, Tm2d3, Tmem121, Tmem127, Tmem145, Tmem147, Tmem160, Tmem230,
Tmem237, Tmem242, Tmem258, Tmem59l, Tmem60, Tmem63b, Tollip, Trak2, Trappc2, Trappc2b, Triap1, Trir, Trp53inp2, Trpc3, Tsc1, Tspan17, Tspan9, Ttc39b, Ttc9, Ttl, Tubb4b, U2surp, Uba1, Ube2d1, Ube2q1,
Ubl7, Ubr7, Ufc1, Uqcc3, Uqcrb, Uqcrfs1, Usp2, Usp5, Usp7, Uxs1, Vcp, Vps36, Vps52, Vta1, Wdr37, Wdr83os, Yipf5, Zdhhc23, Zfp260, Zfp286, Zfp30, Zfp326, Zfp40, Zfp445, Zfp64,
Zfp644, Zfp91, Znhit1, Znhit3, Zranb1

Down-regulated or lower (8):
Ahi1, Cplx2, Enox1, Gng2, Gria1, Lsamp, Mmp16, Zeb2
